Organism: Canis lupus familiaris
Source: Gene Ontology annotations
Aspect: biological process
Evidence codes: IEA electronic annotation

Genes annotated directly (1):
- WNT2B (Wnt family member 2B): involved in, IEA

Further genes annotated to more specific terms (1):
- SIX3 (SIX homeobox 3)

GO term: forebrain regionalization
The regionalization process resulting in the creation of areas within the forebrain that will direct the behavior of cell migration in differentiation as the forebrain develops.
Identifier: GO:0021871
Parent terms: is a regionalization; part of forebrain development
Child terms with annotated genes: forebrain dorsal/ventral pattern formation (1); telencephalon regionalization (1)
